# visual learning

Organism: Mus musculus
Source: miEAA, miRPathDB GO Biological process mature

microRNAs (1):
- mmu-miR-16-5p
